# Insulin Resistance

Organism: Rattus norvegicus
Source: miEAA, miRWalk Diseases mature

microRNAs (3):
- rno-miR-29a-3p
- rno-miR-29b-3p
- rno-miR-29c-3p
